Organism: Bos taurus
Source: Gene Ontology annotations
Aspect: biological process
Evidence codes: ISS sequence or structural similarity

Genes annotated directly (1):
- SIRT5 (sirtuin 5): involved in, ISS

GO term: peptidyl-lysine demalonylation
The process of removing a malonyl group (CO-CH2-CO) from an malonylated lysine residue in a peptide or protein.
Identifier: GO:0036047
Parent terms: is a peptidyl-lysine modification; is a protein demalonylation
